GO0048539 bone marrow development
Homo sapiens, miEAA, miRWalk GO mature

microRNAs (6):
hsa-let-7c-5p, hsa-miR-181a-5p, hsa-miR-335-5p, hsa-miR-26b-5p, hsa-miR-590-3p, hsa-let-7a-5p
